Organism: Homo sapiens
Source: CellMarker 2.0
Tissue: Entorhinal cortex
Condition: normal

Marker genes (1):
- CLDN5 (claudin 5): experiment (PMID 33432193)

Cell type: Endothelial cell, Entorhinal cortex
Cell Ontology: CL:0000115
Papers: Molecular characterization of selectively vulnerable neurons in Alzheimer's disease. Nature neuroscience 2021 (PMID 33432193)
